ID1 (inhibitor of DNA binding 1)
Homo sapiens, RegNetwork

Targets (15):
- CASK (calcium/calmodulin dependent serine protein kinase)
- ELK1 (ETS transcription factor ELK1)
- ELK4 (ETS transcription factor ELK4)
- HES1 (hes family bHLH transcription factor 1)
- IFI16 (interferon gamma inducible protein 16)
- MYF5 (myogenic factor 5)
- MYF6 (myogenic factor 6)
- MYOD1 (myogenic differentiation 1)
- MYOG (myogenin)
- PSMD4 (proteasome 26S subunit ubiquitin receptor, non-ATPase 4)
- RUNX1T1 (RUNX1 partner transcriptional co-repressor 1)
- TCF12 (transcription factor 12)
- TCF3 (transcription factor 3)
- TCF4 (transcription factor 4)
- ZNF148 (zinc finger protein 148)
